# mmu-miR-345-5p

Organism: Mus musculus
Source: DIANA-TarBase v9

Targets supported by HITS-CLIP (48):
- Aco1 (aconitase 1)
- Acsl1 (acyl-CoA synthetase long-chain family member 1)
- Afmid (arylformamidase)
- Arid5b (AT-rich interaction domain 5B)
- Atp5f1a (ATP synthase F1 subunit alpha)
- Bclaf1 (BCL2-associated transcription factor 1)
- Birc6 (baculoviral IAP repeat-containing 6)
- C1qc (complement component 1, q subcomponent, C chain)
- C3 (complement component 3)
- Cgnl1 (cingulin-like 1)
- Cox10 (heme A:farnesyltransferase cytochrome c oxidase assembly factor 10)
- Ddx3x (DEAD box helicase 3, X-linked)
- Dnajc13 (DnaJ heat shock protein family (Hsp40) member C13)
- Exoc6 (exocyst complex component 6)
- Fn1 (fibronectin 1)
- Gabarap (gamma-aminobutyric acid receptor associated protein)
- Gcc1 (golgi coiled coil 1)
- Gpt2 (glutamic pyruvate transaminase (alanine aminotransferase) 2)
- H2-Aa (histocompatibility 2, class II antigen A, alpha)
- Hectd1 (HECT domain E3 ubiquitin protein ligase 1)
- Hnrnpul1 (heterogeneous nuclear ribonucleoprotein U-like 1)
- Hp (haptoglobin)
- Ilf3 (interleukin enhancer binding factor 3)
- Jak1 (Janus kinase 1)
- Klf3 (Kruppel-like transcription factor 3 (basic))
- Lonp2 (lon peptidase 2, peroxisomal)
- Map2k1 (mitogen-activated protein kinase kinase 1)
- Mon2 (MON2 homolog, regulator of endosome to Golgi trafficking)
- Nup160 (nucleoporin 160)
- Psmd2 (proteasome (prosome, macropain) 26S subunit, non-ATPase, 2)
- Psmd6 (proteasome (prosome, macropain) 26S subunit, non-ATPase, 6)
- Ptges2 (prostaglandin E synthase 2)
- Retreg3 (reticulophagy regulator family member 3)
- Rnf44 (ring finger protein 44)
- Sc5d (sterol-C5-desaturase)
- Sparc (secreted acidic cysteine rich glycoprotein)
- Thoc1 (THO complex 1)
- Tkfc (triokinase, FMN cyclase)
- Tmem106b (transmembrane protein 106B)
- Tmub2 (transmembrane and ubiquitin-like domain containing 2)
- Tnrc6c (trinucleotide repeat containing 6c)
- Tpp1 (tripeptidyl peptidase I)
- Ubap1 (ubiquitin-associated protein 1)
- Ugt2b35 (UDP glucuronosyltransferase 2 family, polypeptide B35)
- Vgll4 (vestigial like family member 4)
- Vwf (Von Willebrand factor)
- Wdr41 (WD repeat domain 41)
- Ythdf2 (YTH N6-methyladenosine RNA binding protein 2)

Targets supported by qCLASH (1):
Rbm27
